# PMC9700786-41467 2022 34980 MOESM5 ESM.xlsx-pThr383 CHK2 Kinase Screen-Replicate 1 CHEK2

Organism: Homo sapiens
Source: Enrichr library Rummagene kinases
Set type: gene sets mined from supplementary tables of open-access papers
Resource: https://rummagene.com/

Genes (186):
KIAA1614, CEP95, GAPVD1, ZNF160, SLC6A16, PCTP, SHROOM3, HSPA1L, CFTR, PFKFB3, CLIP4, APBA1, DCBLD1, CRHR1, GBF1, PSD2, ZFP90, ZNF880, USP24, SLAMF1, REPS1, PDE4D, BPGM, KIF20B, SCLT1,
BIN2, ZNF445, HIVEP3, ZNF347, SRGAP1, DOCK2, INPP5E, USP54, ZNF665, FAM47C, EPB41, SIPA1L1, PITPNM2, MFF, NDRG2, CD33, MYO5C, OPTN, HECW2, ZNF768, VPS51, ZNF182, MDM4, CCNYL3, FAM47A,
SPRY2, PPP4R4, CLASP1, E2F7, RIC1, FZR1, KIN, APC2, TMEM225, RBBP6, DENND4C, KMT2A, NCOR2, RIN2, MAP7D1, ZNF652, MB21D2, GABRA4, SMTNL2, PANK2, DMXL1, MTCL2, HEATR5B, SPEN, SCEL,
USP8, ITGB1BP1, TBC1D22B, TRAPPC14, RABEP1, BTN2A3P, BTN2A1, LMO7, RIMS2, BPTF, LRP12, ARHGEF5, STYX, XIRP2, NELFE, ZNF266, TEX15, PLK2, BEND3, HTATSF1, ZIC1, LNX1, ZNF329, MPHOSPH9, MARK2,
NDRG1, ABCC1, DCBLD2, NHSL3, MUC5B, CPSF4, CNNM4, CAMSAP2, PIK3R1, MAST2, PATJ, SPATA21, DOCK10, EEFSEC, DOCK9, HERC1, LINC02210-CRHR1, ZNF251, KNL1, PLEKHG3, PPP1R12C, ZC3H13, PI4KA, SH2D4A, DNMBP,
FAM47DP, CEP131, ZNF562, DGKH, TPPP, CLMP, RANBP3, FRYL, AQP2, FRMD6, MYLK, PSMB10, NADK, PVR, GRIP1, HECTD4, PLK4, SEMA6A, ZBTB6, R3HDM2, BRPF1, IL16, KANSL1, ARHGEF2, MCC,
ACAP3, DVL3, TAF4, CCNYL1, FGFR2, NHERF1, FAM47B, TSPYL2, DMWD, MLX, TAGAP, ZNF561, DDX20, TRMT5, IRS2, UBE2J1, ZSCAN21, CHKB, PRC1, CAMSAP1, BTN2A2, PDS5B, TMEM151B, SIGLEC6, AHCYL2,
PHIP, CLASP2, DCLK1, NDRG4, CERT1, LIMD1, CCNYL2, RNF19A, EMCN, PLEKHA5, FEN1

Study: PMC9700786
